Organism: Canis lupus familiaris
Source: Gene Ontology annotations
Aspect: molecular function
Evidence codes: IBA biological aspect of ancestor; IEA electronic annotation

Genes annotated directly (3):
- EDN3: enables, IEA; IBA
- EDN2: enables, IBA; IEA
- EDN1: enables, IBA; IEA

GO term: endothelin B receptor binding
Binding to an endothelin B receptor.
Identifier: GO:0031708
Parent terms: is a bombesin receptor binding
